PRDM10 (PR/SET domain 10)
Homo sapiens, ChEA3 tissue library, innate immunity

Content: genes co-expressed with the factor in samples of this tissue

Co-expressed genes (300):
HECTD4, EP400, KMT2C, PPP1R12B, WDR35, ANKRD17, TRIM33, USP34, LATS1, BRD10, UBXN7, FBXW8, CNTNAP4, USF3, DDX17, HIPK2, GATAD2B, NF1, ZNF248, KIF21B, SETD5, PRRC2C, ZNF609, EIF4G2, MRTFB,
RBM33, HMGXB4, FAN1, AKAP11, ZC3H11A, TCERG1, ZNF148, NR2C2, TAOK1, CCDC88C, RFX7, SMG1, KMT2A, AGL, CHD4, RCOR1, EIF4G3, MINDY2, ZNF445, ATXN2, SPEN, PIK3C2B, ZNF229, KIAA1143, BMS1P1,
UBE4B, ZMYM4, DPY19L3, ARID1A, BPNT2, FAM234B, KAT6B, TNRC6A, ZNF24, TCF20, MARF1, ZRANB2, CCDC85C, MBTD1, SRCAP, POGZ, WNK1, CNOT6, ADNP, CASC3, BAZ2B, BRD3, BIVM-ERCC5, HELZ, SLC25A36,
UBN2, EXOC6, QSER1, ZKSCAN1, BOD1L1, SAXO6, LARP1, HNRNPUL1, CBL, SETD2, RPRD1A, SMARCC1, CDK19, ZNF621, NUMBL, CHD7, LNPK, ZNF292, CTC-471F3.5, SLTM, HIPK1, CHAMP1, XPOT, SIN3A, USP48,
HP1BP3, CHD6, FAM199X, SLMAP, R3HDM2, SECISBP2L, PCDHAC2, BCAN, CHD8, ZRANB1, TTBK2, ZNF12, MTCL2, RNMT, RALGAPB, IPMK, KRIT1, SEC63, IRS2, GPATCH8, AGO1, FRY, SRRM1, TAF1, PRR14L,
TOPBP1, CLASP1, CEP170, SPECC1L, SOCS7, MT-ND5, ITPRID2, PPP2R5E, TFAP2A, ACACA, NSD3, MTA3, SCAF8, PUM2, SP1, PHC3, PNISR, KIF5B, DDX6, ANKRD11, CELF1, PHF20L1, AGO3, PABPC1, GTF3C4,
TBL1XR1, PDS5B, ZNF623, NSD1, CHD9, POM121C, PHF21A, CSDE1, TPR, SLC35E1, TNRC18, ZSCAN29, RERE, PRRC2B, ZBED6, NCOA6, JAKMIP3, MAN1A2, RANBP2, ASB1, MT-ND4, ARHGEF7, RBM26, IPO9, ZC3H14,
POU2F1, KDM3B, ZMYM2, JMJD1C, GSE1, GTF2I, TIAL1, ANKRD13B, ZC3H13, APC, U2SURP, UBE3A, SMARCC2, CTCF, AIF1L, UBXN2B, YLPM1, HERC1, RGS17, RPGR, G3BP2, DHX36, GABPA, AKAP9, EP300,
STXBP1, VPS52, CELSR3, SETDB1, LIN7A, DCAF17, ANKRD12, GPSM2, ERC1, SLC30A9, SLC35E2B, NKAPD1, BICRAL, CANX, PTPN11, SMARCA4, RSBN1, IREB2, NHLRC2, TSHZ1, PRKCI, FBXO45, PBRM1, KMT2E, TOP2B,
ATP9A, DCAF1, RABL2A, ALKBH8, EIF4B, SLC12A6, TNRC6C, AP2B1, PTBP2, TRIM24, LRP8, KLHL5, BRWD3, LRRC37BP1, IMPACT, TASOR, SCRN3, BCAT1, MARCHF6, KDM5B, TM9SF3, CCNI, SMARCA2, AGAP2, GOLGB1,
NONO, KLF7, PANK3, CREBZF, ENC1, ASS1, CDK14, MSI2, SIPA1L2, DENR, TET3, ZBTB44, CREBBP, CSNK2A1, GSK3B, TCF12, PPP4R3B, ERBIN, POM121, N4BP2L2, TRIM13, ZBTB12, ZNF558, LRRC58, SBF2,
ERGIC2, ZNF664, FOXJ3, EPM2AIP1, TRIOBP, RPRD2, PCMTD2, PHF3, MIB1, TTC14, ZNF644, KLHDC10, PM20D2, TMEM106B, GNAZ, LRRC37A3, TAF6, ZNF91, PRPF38A, FER, XPR1, ZNF605, DMTF1, RWDD4, TFAM
